Organism: Danio rerio
Source: FishEnrichr library Phenotype GeneRIF Predicted zscore
Set type: genes predicted for the term from their co-expression with genes already linked to it

Genes (89):
- actc2 (actin, alpha, cardiac muscle 2)
- akt2 (AKT serine/threonine kinase 2)
- alcama (activated leukocyte cell adhesion molecule a)
- amotl2a (angiomotin like 2a)
- angptl2b (angiopoietin like 2b)
- aqp8a.1 (aquaporin 8a, tandem duplicate 1)
- avpr1aa (arginine vasopressin receptor 1Aa)
- bmp10 (bone morphogenetic protein 10)
- cav1 (caveolin 1)
- cav3 (caveolin 3)
- cdh2 (cadherin 2, type 1, N-cadherin (neuronal))
- cdh5 (cadherin 5)
- cdon (cell adhesion associated, oncogene regulated)
- cmlc1 (cardiac myosin light chain-1)
- col18a1a (collagen type XVIII alpha 1 chain a)
- creb3l2 (cAMP responsive element binding protein 3 like 2)
- cxcl12b (C-X-C motif chemokine ligand 12b)
- dtnba (dystrobrevin, beta a)
- dusp6 (dual specificity phosphatase 6)
- ednraa (endothelin receptor type Aa)
- fbn3 (fibrillin 3)
- fgf3 (fibroblast growth factor 3)
- fgfrl1a (fibroblast growth factor receptor like 1a)
- flncb (filamin C, gamma b (actin binding protein 280))
- foxc1a (forkhead box C1a)
- foxc1b (forkhead box C1b)
- frem1b (Fras1 related extracellular matrix 1b)
- fzd2 (frizzled class receptor 2)
- gapdh (glyceraldehyde-3-phosphate dehydrogenase)
- gas6 (growth arrest specific 6)
- gata5 (GATA binding protein 5)
- gata6 (GATA binding protein 6)
- gpib (glucose-6-phosphate isomerase b)
- heg1 (heart development protein with EGF like domains 1)
- hspb11 (heat shock protein, alpha-crystallin-related, b11)
- hspb7 (heat shock protein family B (small) member 7)
- igf2bp1 (insulin like growth factor 2 mRNA binding protein 1)
- il6st (interleukin 6 cytokine family signal transduce)
- ism1 (isthmin 1)
- itgb1a (integrin subunit beta 1a)
- jam3b (junctional adhesion molecule 3b)
- kank2 (KN motif and ankyrin repeat domains 2)
- kcnh6a (potassium voltage-gated channel subfamily H member 6a)
- lama5 (laminin subunit alpha 5)
- lamb1a (laminin subunit beta 1a)
- lrrc39 (leucine rich repeat containing 39)
- macf1a (microtubule actin crosslinking factor 1a)
- mcamb (melanoma cell adhesion molecule b)
- mef2ca (myocyte enhancer factor 2ca)
- meis1b (Meis homeobox 1 b)
- mmp15b (matrix metallopeptidase 15b)
- msrb3 (methionine sulfoxide reductase B3)
- mustn1b (musculoskeletal, embryonic nuclear protein 1b)
- mvp (major vault protein)
- myh10 (myosin, heavy chain 10, non-muscle)
- mylk3 (myosin light chain kinase 3)
- myo18aa (myosin XVIIIAa)
- myo18ab (myosin XVIIIA b)
- myo1cb (myosin Ic, paralog b)
- naca (nascent polypeptide associated complex subunit alpha)
- nkx2-5 (NK2 homeobox 5)
- notch1b (notch receptor 1b)
- nppa (natriuretic peptide A)
- nppb (natriuretic peptide B)
- pgk1 (phosphoglycerate kinase 1)
- plod1a (procollagen-lysine, 2-oxoglutarate 5-dioxygenase 1a)
- popdc2 (popeye domain cAMP effector 2)
- ppp2r3a (protein phosphatase 2, regulatory subunit B'', alpha)
- rbm24a (RNA binding motif protein 24a)
- rnf207b (ring finger protein 207b)
- rock2a (rho-associated, coiled-coil containing protein kinase 2a)
- slit3 (slit homolog 3 (Drosophila))
- smad1 (SMAD family member 1)
- smyd1b (SET and MYND domain containing 1b)
- spry4 (sprouty homolog 4 (Drosophila))
- styxl2 (serine/threonine/tyrosine interacting like 2)
- tbx20 (T-box transcription factor 20)
- tbx5a (T-box transcription factor 5a)
- tgfb2 (transforming growth factor, beta 2)
- tgfb3 (transforming growth factor, beta 3)
- tnnt2a (troponin T type 2a (cardiac))
- trim63a (tripartite motif containing 63a)
- trpv4 (transient receptor potential cation channel, subfamily V, member 4)
- unc45b (unc-45 myosin chaperone B)
- vclb (vinculin b)
- vdac2 (voltage-dependent anion channel 2)
- vgll4b (vestigial-like family member 4b)
- yap1 (Yes1 associated transcriptional regulator)
- zeb1b (zinc finger E-box binding homeobox 1b)

Set: cardiac muscle tissue development
